Paubrasilia echinata: curated Gene Ontology annotations
Source: UniProt-GOA
Evidence codes: IDA direct assay

serine-type endopeptidase inhibitor activity (molecular function, GO:0004867)
- P84795 (Proteinase inhibitor CeKI): enables, IDA PMID:15576329

negative regulation of blood coagulation (biological process, GO:0030195)
- P84795: involved in, IDA PMID:15576329
